GO term: voltage-gated potassium channel activity involved in cardiac muscle cell action potential repolarization
Species: Gallus gallus
Database: Gene Ontology annotations
Description: Enables the transmembrane transfer of a potassium ion by a voltage-gated channel through the plasma membrane of a cardiac muscle cell contributing to the repolarization phase of an action potential. A voltage-gated channel is a channel whose open state is dependent on the voltage across the membrane in which it is embedded.
Identifier: GO:0086008
Parent terms: is a voltage-gated potassium channel activity
Child terms with annotated genes: voltage-gated potassium channel activity involved in atrial cardiac muscle cell action potential repolarization (2); voltage-gated potassium channel activity involved in ventricular cardiac muscle cell action potential repolarization (9)
Aspect: molecular function
Evidence codes: IEA electronic annotation

Genes annotated directly (3):
- KCNQ1 (potassium voltage-gated channel subfamily Q member 1): enables, IEA
- KCNE1 (potassium voltage-gated channel subfamily E regulatory subunit 1): contributes to, IEA
- KCNJ2 (Potassium inwardly rectifying channel subfamily J member 2): enables, IEA

Further genes annotated to more specific terms (8):
- KCNJ8 (Potassium inwardly rectifying channel subfamily J member 8)
- KCNE4 (potassium voltage-gated channel subfamily E regulatory subunit 4)
- KCNH2 (potassium voltage-gated channel subfamily H member 2)
- KCNE5 (potassium voltage-gated channel subfamily E regulatory subunit 5)
- KCNE2 (potassium voltage-gated channel subfamily E regulatory subunit 2)
- A0A8V1A1B4
- KCNE3 (potassium voltage-gated channel subfamily E regulatory subunit 3)
- KCNJ5 (Potassium inwardly rectifying channel subfamily J member 5)
